Compound: AG-528
Species: Homo sapiens
Database: DGIdb

Targets (6):
- EHMT2 (euchromatic histone lysine methyltransferase 2): DTC
- WRN (WRN RecQ like helicase): DTC
- KDM4A (lysine demethylase 4A): DTC
- PSMD14 (proteasome 26S subunit, non-ATPase 14): DTC
- BAZ2B (bromodomain adjacent to zinc finger domain 2B): DTC
- POLH (DNA polymerase eta): DTC
